Relations of Homo sapiens MCM2 in MSigDB transcription factor motif sets, through Pathway Commons

MCM2 has its expression controlled by E2F1; E2F4; MAX; MYC; RB1; SREBF1; TFDP1; TFDP2.